# mir-217

Organism: Sus scrofa
Source: miEAA, miRBase Family precursor

microRNAs (2):
- ssc-mir-217-2
- ssc-mir-217-1
